M15.30
Homo sapiens, BloodGen3 blood transcription modules

Module aggregate: A32
Method: co-expression across 16 blood transcriptome conditions

Genes (36):
KLF6 TRIM33 UBR3 IQSEC1 BRD10 FOXN2 SENP2 PRKAB1 HERC4 AKAP17A ZNF200 WDR44 PIP4P1 HS.46506 HS.535028 SNX16 MED23 VIRMA ZXDC ZNF701 GMCL1 KMT5A DAPK1 ATP11B TGFBR2 RPRD1A
CARD8 FBXO34 STAG1 MBP RGS14 KLHL12 VAV3 EEPD1 WDR37 TRIM27
